Organism: Bos taurus
Source: Gene Ontology annotations
Aspect: biological process
Evidence codes: IEA electronic annotation; ISS sequence or structural similarity

Genes annotated directly (3):
- RPL10 (ribosomal protein L10): involved in, ISS
- RNF112 (ring finger protein 112): involved in, ISS
- PPIL1 (peptidylprolyl isomerase like 1): involved in, ISS

Genes annotated directly: involved in, IEA (7):
BLOC1S2 CDC40 EN1 EN2 PRICKLE1 TBC1D23 WNT1

GO term: embryonic brain development
The process occurring during the embryonic phase whose specific outcome is the progression of the brain over time, from its formation to the mature structure.
Identifier: GO:1990403
Parent terms: is a embryonic organ development
